Gene list: omphalocele
Species: Homo sapiens
Database: Harmonizome dataset HPO Gene-Disease Associations
Description: A physical disorder characterized by a defect in the development of the abdominal wall muscles, resulting in the intestines, liver and other organs to remain outside of the abdomen in a sac. (Human Disease Ontology, DOID_0060327)
Link: http://compbio.charite.de/hpoweb/showterm?id=HP:0001539
Set type: phenotype
Association: gene-phenotype associations by mapping disease genes to disease phenotypes
Measurement: association by data aggregation

Genes (46):
LBR, HOXD13, AMER1, COL11A1, CD96, COL11A2, HIC1, MASP1, HYLS1, CDKN1C, PAFAH1B1, GRIP1, CHUK, DYNC2H1, YWHAE, BHLHA9, NFIX, FGFR1, TSHB, ACTG2, MBTPS2, H19, FREM2, PTCH1, RAB23,
FLNA, DYNC2I1, IFT80, PORCN, WDR35, FREM1, TTC7A, SEMA3E, THRA, FLNB, DACT1, NSD1, TP63, LRP2, FRAS1, DYNC2I2, GPC3, KCNQ1OT1, CHD7, MKS1, GPC4
